# regulation of tubulin deacetylation

Organism: Homo sapiens
Source: miEAA, miRPathDB GO Biological process mature

microRNAs (1):
hsa-miR-182-5p
